GO term: cortical granule exocytosis
Species: Canis lupus familiaris
Database: Gene Ontology annotations
Description: The process of secretion by a cell that results in the release of intracellular molecules contained within a cortical granule by fusion of the vesicle with the plasma membrane of a cell. A cortical granule is a specialized secretory vesicle that is released during egg activation that changes the surface of the egg to prevent polyspermy.
Identifier: GO:0060471
Parent terms: is a calcium-ion regulated exocytosis; part of prevention of polyspermy
Aspect: biological process
Evidence codes: IEA electronic annotation; ISS sequence or structural similarity

Genes annotated directly (1):
- MYH9 (myosin heavy chain 9): involved in, IEA; ISS
